abnormal circulating glycerol level
Mus musculus (genes given as human orthologs), Harmonizome dataset MPO Gene-Phenotype Associations

abnormal blood level of trihydroxy sugar alcohols that are precursors for synthesis of triacylglycerols, and of phospholipids and cellular glucose in the liver and adipose tissue; fat catabolism results in the release of glycerol and fatty acids into the bloodstream to be used as an energy source (Mammalian Phenotype Ontology, MP_0011973)

Link: http://www.informatics.jax.org/searches/Phat.cgi?id=MP:0011973
Set type: phenotype
Association: gene-phenotype associations from phenotyping studies of knockout mice
Measurement: association by various assays depending on phenotype

Genes (30):
NSUN2, SETMAR, AQP7, MYO7A, MYSM1, VAMP7, PARVB, AQP9, P2RY13, LIPE, EPB41L5, PEDS1, SNAP47, ATP8B2, THRB, SYT1, PRPSAP2, MRAP2, GLG1, BSCL2, SLC25A4, NR1D2, CES1, MGLL, GNAS,
FABP2, DOP1B, PDE3B, CAV1, CDH23
